GAD Gene-Disease Associations
Organism: Homo sapiens
Source: Harmonizome
Gene-disease associations curated from genetic association studies

## urinary tract infection; urinary tract infections
disease cluster belonging to disease group unknown (Genetic Association Database)
Genes: SFTPA1, SFTPA2

## body mass; diabetes, type 2; hypertension; albuminuria; glycohemoglobin a1
disease cluster belonging to disease group metabolic (Genetic Association Database)
Genes: LEPR, PTPN1

## chromosome aberrations; neoplasms
disease cluster belonging to disease group cancer (Genetic Association Database)
Genes: GSTM1, GSTT1

## higher blood pressure after hospitalization in normotensi
disease cluster belonging to disease group other (Genetic Association Database)
Genes: ACE

## diabetes, type 1; carotid atherosclerosis
disease cluster belonging to disease group immune (Genetic Association Database)
Genes: APOE

## blindness; retinal degeneration
disease cluster belonging to disease group vision (Genetic Association Database)
Genes: LCA5, RPE65

## kidney failure, chronic; neovascularization, pathologic
disease cluster belonging to disease group renal (Genetic Association Database)
Genes: EFNB2

## osteoporosis; spinal fractures
disease cluster belonging to disease group metabolic (Genetic Association Database)
Genes: COL1A1, TGFB1

## malignant hyperthermia
A genetic disease that is characterized by a drastic and uncontrolled increase in skeletal muscle oxidative metabolism, which overwhelms the body's capacity to supply oxygen, remove carbon dioxide, and regulate body temperature. (Human Disease Ontology, DOID_8545)
Genes: CACNA1S, RYR1

## adenoma; carcinoma; common bile duct neoplasms
disease cluster belonging to disease group cancer (Genetic Association Database)
Genes: BRAF, HRAS, NRAS, PIK3CA

## pulmonary thromboembolism
disease cluster belonging to disease group cardiovascular (Genetic Association Database)
Genes: F13A1, TAF1

## insulin; obesity; leptin
disease cluster belonging to disease group metabolic (Genetic Association Database)
Genes: LMNA, MC3R

## chronic nonproductive cough
disease cluster belonging to disease group immune (Genetic Association Database)
Genes: ACE

## late-onset alport syndrome
disease cluster belonging to disease group other (Genetic Association Database)
Genes: COL4A5

## atherosclerosis; hyperlipidemia, familial combined
disease cluster belonging to disease group cardiovascular (Genetic Association Database)
Genes: LPL

## body mass; insulin; glucose; nervous system activity
disease cluster belonging to disease group metabolic (Genetic Association Database)
Genes: ADRA2B

## adrenomedullary hormone activity; sympathetic nervous function
disease cluster belonging to disease group unknown (Genetic Association Database)
Genes: ADRA2C

## acute lung injury; heart diseases
disease cluster belonging to disease group unknown (Genetic Association Database)
Genes: IL18

## cerebellar ataxia
A cerebellar disease characterized by ataxia originating in the cerebellum. (Human Disease Ontology, DOID_0050753)
Genes: CACNA1A

## epstein-barr virus infections; hodgkin disease; pseudolymphoma
disease cluster belonging to disease group infection (Genetic Association Database)
Genes: IL10

## insulin resistance; fatty acid
disease cluster belonging to disease group metabolic (Genetic Association Database)
Genes: CAPN10

## staphylococcal infection
disease cluster belonging to disease group immune (Genetic Association Database)
Genes: TLR2

## breast neoplasms; carcinoma; mammary neoplasms
disease cluster belonging to disease group cancer (Genetic Association Database)
Genes: PIK3CA

## follicle center lymphoma
disease cluster belonging to disease group other (Genetic Association Database)
Genes: BCL6

## peripheral vascular diseases; venous thrombosis
disease cluster belonging to disease group cardiovascular (Genetic Association Database)
Genes: F2, F5

## ans function
disease cluster belonging to disease group metabolic (Genetic Association Database)
Genes: ADRA2B

## cytomegalovirus infections; epstein-barr virus infections; herpes simplex; herpes simplex infections; herpesviridae infections
disease cluster belonging to disease group infection (Genetic Association Database)
Genes: IL10

## pregnancy-related first time venous thrombosis
disease cluster belonging to disease group reproduction (Genetic Association Database)
Genes: F2, F5

## cardiomyopathy, hypertrophic; death, sudden, cardiac; hypertrophic cardiomyopathy; sudden cardiac death
disease cluster belonging to disease group cardiovascular (Genetic Association Database)
Genes: MYBPC3, MYH7, TNNI3, TNNT2

## urinary bladder cancer
An urinary system cancer that results_in malignant growth located_in the urinary bladder. (Human Disease Ontology, DOID_11054)
Genes: CCND1, MYC, NAT1, NAT2, TP63

